Organism: Homo sapiens
Source: Harmonizome dataset GWASdb SNP-Disease Associations
Set type: disease
Association: gene-disease associations by manual GWAS curation
Measurement: genetic association by data aggregation from genome-wide association and other genetic association studies

Genes (23):
- KITLG (KIT ligand)
- DMRT1 (doublesex and mab-3 related transcription factor 1)
- BAK1 (BCL2 antagonist/killer 1)
- CLPTM1L (CLPTM1 like)
- ATF7IP (activating transcription factor 7 interacting protein)
- TERT (telomerase reverse transcriptase)
- LINC00336 (long independently transcribed non-coding RNA 336)
- ITPR3 (inositol 1,4,5-trisphosphate receptor type 3)
- RFWD3 (ring finger and WD repeat domain 3)
- CENPE (centromere protein E)
- MAD1L1 (mitotic arrest deficient 1 like 1)
- MCM3AP (minichromosome maintenance complex component 3 associated protein)
- PPM1E (protein phosphatase, Mg2+/Mn2+ dependent 1E)
- HPGDS (hematopoietic prostaglandin D synthase)
- PITX1 (paired like homeodomain 1)
- UCK2 (uridine-cytidine kinase 2)
- SLC25A44 (solute carrier family 25 member 44)
- PRDM14 (PR/SET domain 14)
- TEX14 (testis expressed 14, intercellular bridge forming factor)
- LIPG (lipase G, endothelial type)
- EPHB2 (EPH receptor B2)
- TGFBR3 (transforming growth factor beta receptor 3)
- BMP6 (bone morphogenetic protein 6)

Gene list: testicular germ cell cancer
A testicular cancer that has_material_basis_in germ cells. (Human Disease Ontology, DOID_5557)
Link: http://jjwanglab.org/gwasdb/gwasdb2/gwasdb2/go_trait/DOID:5557
